Organism: Homo sapiens
Source: Enrichr library Rummagene signatures
Set type: gene sets mined from supplementary tables of open-access papers
Resource: https://rummagene.com/

Labelled up (177):
FUT2, CAPN8, MLPH, PYROXD1, REP15, OASL, EFNB2, AKR1B10, DHX32, GGT1, GPT, ABHD6, PKIB, AKR7A3, TTC39A, ASPHD2, FAM20A, TAGLN2, SLC5A5, TFCP2L1, TESC, HTATIP2, GDPD1, MATCAP2, ALDH3A1,
GDA, RASSF6, CCK, GJB1, PTGR2, SMIM5, OPLAH, ACSL5, INF2, B4GALNT3, RHBDL2, FAM3D, SDCBP2, MYO1A, CA2, PTER, RASAL1, CLTB, TFF2, ARL14, CD82, ELL2, GGT3P, LGALS9C, RNASE1,
SULT1C2, KCNK6, SLC45A3, CYP2S1, PHGR1, RAB27B, SLC9A1, SLC38A5, SMIM22, ADH1A, NAPRT, BICDL2, AKR7L, TSPAN1, GGTLC3, COL17A1, GCNT3, LDHD, IGSF9, SPTSSB, MAP7D2, IL1R2, CYP4F3, HSD17B2, TSPAN8,
SLC39A14, CYP2C18, CMTM8, NQO1, VSIG1, SLC7A8, CCDC88B, PLA2G4F, NCEH1, PRSS3P2, RAPGEFL1, SOX21, CYTIP, IFI27L2, AKR1B15, AXDND1, ADH1C, SDR16C5, SYTL5, GKN1, LGALS9B, VDR, S100A14, ANO7, KLHDC7A,
AGR3, SLC22A23, TM4SF5, DEFB1, LGALS9, CPEB4, FMN1, ATP2A3, OVOL2, SLC41A2, PRSS3, ALDH1A1, SAMHD1, FSIP2, GGTLC1, SMPD3, PTK6, GALNT5, SULT1B1, GGTLC2, CYP3A5, SLC6A20, CAPN9, PRSS2, DSC2,
BCAS1, IFI27L1, GIPR, PRSS1, OAS1, CKMT1B, ADH1B, PLA2G10, ACSS2, MST1R, GKN2, TEP1, FER1L6, KRT20, LGALS4, ZBTB7C, GCKR, GPAT3, XAF1, BATF, EPS8L3, SYTL2, HPGD, LYPD6B, ACKR4,
SELENBP1, ZG16B, CES2, MT2A, HBEGF, LGALS3, TMEM54, RAB27A, IFI27, CYSTM1, PDE4C, PIGR, KCNK1, AADAC, CRACDL, FUT2BP, CKMT1A, GDPD3, MT1X, ADTRP, TFF1, GGT2P, CMBL, AKR7A2, MAOB,
TGFA, GPX2

Set: PMC8595698-41467 2021 26762 MOESM4 ESM.xlsx-Progressively up-EnsemblGene ID
Study: PMC8595698
